Increased Memory T Cell Number MP:0008049
Mus musculus, Enrichr library MGI Mammalian Phenotype Level 4 2024

Set type: genes associated with a phenotype
Resource: http://www.informatics.jax.org/

Genes (28):
- Prkch (protein kinase C, eta)
- Grk6 (G protein-coupled receptor kinase 6)
- Nfkbia (nuclear factor of kappa light polypeptide gene enhancer in B cells inhibitor, alpha)
- Nfkbib (nuclear factor of kappa light polypeptide gene enhancer in B cells inhibitor, beta)
- Rassf5 (Ras association (RalGDS/AF-6) domain family member 5)
- Def6 (differentially expressed in FDCP 6)
- Grap2 (GRB2-related adaptor protein 2)
- Unc93b1 (unc-93 homolog B1, TLR signaling regulator)
- Themis (thymocyte selection associated)
- Ptprc (protein tyrosine phosphatase receptor type C)
- Il20rb (interleukin 20 receptor beta)
- Zap70 (zeta-chain (TCR) associated protein kinase)
- Tnfsf12 (tumor necrosis factor (ligand) superfamily, member 12)
- Man2a1 (mannosidase 2, alpha 1)
- Nfil3 (nuclear factor, interleukin 3, regulated)
- E2f2 (E2F transcription factor 2)
- Rigi (RNA sensor RIG-I)
- Irf2 (interferon regulatory factor 2)
- Zc3h12a (zinc finger CCCH type containing 12A)
- Lat2 (linker for activation of T cells family, member 2)
- Cdkn1a (cyclin dependent kinase inhibitor 1A)
- Ptpn22 (protein tyrosine phosphatase, non-receptor type 22 (lymphoid))
- Fbxo7 (F-box protein 7)
- Tnfsf13 (tumor necrosis factor (ligand) superfamily, member 13)
- Tespa1 (thymocyte expressed, positive selection associated 1)
- Il2ra (interleukin 2 receptor, alpha chain)
- Stk17b (serine/threonine kinase 17b (apoptosis-inducing))
- Lat (linker for activation of T cells)
